PMC9526637-5009289.f1.docx-0-Up-regulated Genes
Homo sapiens, Enrichr library Rummagene signatures

Study: PMC9526637
Set type: gene sets mined from supplementary tables of open-access papers
Resource: https://rummagene.com/

Labelled up (60):
- FBLN2 (fibulin 2)
- CLEC3A (C-type lectin domain family 3 member A)
- RETSAT (retinol saturase)
- SELPLG (selectin P ligand)
- POP5 (POP5 ribonuclease P/MRP subunit)
- POSTN (periostin)
- NCAM1 (neural cell adhesion molecule 1)
- CXCL13 (C-X-C motif chemokine ligand 13)
- COL12A1 (collagen type XII alpha 1 chain)
- FGF7 (fibroblast growth factor 7)
- KCNB1 (potassium voltage-gated channel subfamily B member 1)
- MFAP5 (microfibril associated protein 5)
- COL8A1 (collagen type VIII alpha 1 chain)
- NPPA (natriuretic peptide A)
- CD55 (CD55 molecule (Cromer blood group))
- CTSK (cathepsin K)
- TCEAL7 (transcription elongation factor A like 7)
- BGLAP (bone gamma-carboxyglutamate protein)
- PTGS2 (prostaglandin-endoperoxide synthase 2)
- PLA2G2D (phospholipase A2 group IID)
- SLC26A5 (solute carrier family 26 member 5)
- SFRP1 (secreted frizzled related protein 1)
- BGN (biglycan)
- LHX4 (LIM homeobox 4)
- ENC1 (ectodermal-neural cortex 1)
- TGFB2 (transforming growth factor beta 2)
- SFRP2 (secreted frizzled related protein 2)
- FMOD (fibromodulin)
- ANKRD23 (ankyrin repeat domain 23)
- HAMP (hepcidin antimicrobial peptide)
- FN1 (fibronectin 1)
- LBP (lipopolysaccharide binding protein)
- DKK3 (dickkopf Wnt signaling pathway inhibitor 3)
- C1QC (complement C1q C chain)
- FADS2 (fatty acid desaturase 2)
- LOXL1 (lysyl oxidase like 1)
- PFKP (phosphofructokinase, platelet)
- LOX (lysyl oxidase)
- IBSP (integrin binding sialoprotein)
- TIMP1 (TIMP metallopeptidase inhibitor 1)
- MYOT (myotilin)
- THBS1 (thrombospondin 1)
- ATP1A3 (ATPase Na+/K+ transporting subunit alpha 3)
- F13A1 (coagulation factor XIII A chain)
- PLOD2 (procollagen-lysine,2-oxoglutarate 5-dioxygenase 2)
- CDH23 (cadherin related 23)
- TNFRSF11B (TNF receptor superfamily member 11b)
- FCRL2 (Fc receptor like 2)
- FBN1 (fibrillin 1)
- VCAN (versican)
- C1QA (complement C1q A chain)
- PTGFR (prostaglandin F receptor)
- CRLF1 (cytokine receptor like factor 1)
- SBSN (suprabasin)
- COL1A1 (collagen type I alpha 1 chain)
- CCN2 (cellular communication network factor 2)
- SPP1 (secreted phosphoprotein 1)
- NLRP6 (NLR family pyrin domain containing 6)
- CCN5 (cellular communication network factor 5)
- CHI3L1 (chitinase 3 like 1)
